Organism: Homo sapiens
Source: Probes & Drugs

Targets (7):
- TGFBR1 (transforming growth factor beta receptor 1): biochemical pActivity 5.69; cellular pActivity 5.26
- ACVR1 (activin A receptor type 1): inhibitor; biochemical pActivity 7.85; cellular pActivity 7.28
- ACVRL1 (activin A receptor like type 1): inhibitor; biochemical pActivity 8.15; cellular pActivity 7.08
- BMPR1B (bone morphogenetic protein receptor type 1B): biochemical pActivity 7.06; cellular pActivity 5.79
- TNIK (TRAF2 and NCK interacting kinase): biochemical pActivity 7.39
- BMPR1A (bone morphogenetic protein receptor type 1A): biochemical pActivity 6.78; cellular pActivity 6.27
- ACVR1B (activin A receptor type 1B): biochemical pActivity 5.78; cellular pActivity 6.48

Compound: M4K2234
